KIAA0232
Homo sapiens, miEAA, NPInter mature

microRNAs (13):
hsa-miR-138-2-3p, hsa-miR-607, hsa-miR-499a-3p, hsa-miR-302b-3p, hsa-miR-3148, hsa-miR-7-2-3p, hsa-miR-1207-3p, hsa-miR-660-5p, hsa-miR-106b-3p, hsa-miR-7-1-3p, hsa-miR-125a-3p, hsa-miR-302d-3p, hsa-miR-548c-3p
